Gene class: Elevated expression in Keratinocytes (cell type (protein))
Species: Homo sapiens
Database: Human Protein Atlas

Genes (538):
- ZNF574: (cell type enhanced, 2357797.4 Intensity)
- INO80: (cell type enhanced, 2705376.2 Intensity)
- GPBP1L1: (cell type enriched, 414631.4 Intensity)
- RXRB (retinoid X receptor beta): (cell type enriched, 9911179.9 Intensity)
- MST1R: (group enriched, 622700.0 Intensity)
- RTL1: (cell type enhanced, 2360975.0 Intensity)
- TTC5: (cell type enhanced, 13183460.5 Intensity)
- TRIM7: (cell type enriched, 684087.6 Intensity)
- RMP64: (cell type enhanced, 3321113.3 Intensity)
- KCTD15: (group enriched, 405630.2 Intensity)
- KRT77: (cell type enriched, 222015677.2 Intensity)
- TTC22: (cell type enriched, 567678.2 Intensity)
- CYSRT1: (cell type enriched, 1254965.8 Intensity)
- MPZL3: (cell type enriched, 830296.8 Intensity)
- TACC2: (cell type enriched, 147607666.6 Intensity)
- PLCXD1: (cell type enriched, 630926.2 Intensity)
- KRT4: (group enriched, 2106341.0 Intensity)
- RBM3: (cell type enhanced, 19236535.9 Intensity)
- CREG1: (cell type enhanced, 4199161.1 Intensity)
- RAB38: (cell type enhanced, 1232319.0 Intensity)
- EXOC6B (exocyst complex component 6B): (cell type enhanced, 13339231.6 Intensity)
- CD109: (cell type enhanced, 32525682.7 Intensity)
- JUP: (cell type enriched, 2411546709.5 Intensity)
- RIN1: (cell type enhanced, 17792586.9 Intensity)
- ANKRD18B: (cell type enriched, 379340.1 Intensity)
- NAA30: (group enriched, 2822081.4 Intensity)
- MMP14: (cell type enhanced, 881962.8 Intensity)
- IGSF9 (immunoglobulin superfamily member 9): (group enriched, 399225.3 Intensity)
- CRYBG3: (cell type enhanced, 188136.7 Intensity)
- CCDC186: (cell type enhanced, 3314678.2 Intensity)
- TTC7B: (cell type enriched, 35637759.3 Intensity)
- ALOX15B: (group enriched, 6821400.2 Intensity)
- BRD2: (cell type enriched, 11216666.1 Intensity)
- PROSER1 (proline and serine rich 1): (cell type enhanced, 507370.6 Intensity)
- IL38 (interleukin 38): (cell type enriched, 2147801.3 Intensity)
- CHFR: (group enriched, 42361.8 Intensity)
- CHIC2: (group enriched, 25406.8 Intensity)
- NLRP10: (cell type enriched, 2527164.2 Intensity)
- RARG: (cell type enriched, 526443.0 Intensity)
- RNF214: (cell type enhanced, 7150484.5 Intensity)
- JUN: (cell type enhanced, 25092.7 Intensity)
- ANXA8: (cell type enriched, 12497727.1 Intensity)
- S100A14: (cell type enriched, 191354453.7 Intensity)
- GNPAT: (group enriched, 495659.2 Intensity)
- YBX3: (cell type enhanced, 34074011.6 Intensity)
- IFFO2: (cell type enriched, 152704.4 Intensity)
- PPL: (cell type enhanced, 1899224842.1 Intensity)
- EGFR: (cell type enhanced, 22199260.0 Intensity)
- CARD18: (cell type enriched, 1178789.0 Intensity)
- PTK6: (cell type enriched, 4024789.9 Intensity)
- KRT72: (group enriched, 7199958.2 Intensity)
- DHRS1: (group enriched, 12646450.3 Intensity)
- DST: (cell type enhanced, 80285587.0 Intensity)
- ROM1: (cell type enriched, 6567814.8 Intensity)
- VSIG8: (cell type enriched, 437897.8 Intensity)
- CA9: (cell type enriched, 115250.8 Intensity)
- TRIR: (cell type enhanced, 5525680.8 Intensity)
- GSTA4: (group enriched, 4831620.3 Intensity)
- KRT73: (cell type enriched, 14857779.8 Intensity)
- DNAH14: (cell type enriched, 652336.8 Intensity)
- GSDMA: (group enriched, 19039323.1 Intensity)
- SH3RF2 (SH3 domain containing ring finger 2): (cell type enriched, 2619937.7 Intensity)
- EPHA1: (group enriched, 16970262.0 Intensity)
- LGALSL: (cell type enhanced, 26529363.9 Intensity)
- TMEM123: (cell type enhanced, 9157135.5 Intensity)
- KRT5: (cell type enriched, 31122474446.3 Intensity)
- FBXL12: (cell type enriched, 1986839.6 Intensity)
- CDCP1: (group enriched, 2660884.2 Intensity)
- SERPINB7: (cell type enriched, 9648385.8 Intensity)
- SEPTIN10: (cell type enhanced, 18955370.2 Intensity)
- SACK1B: (cell type enriched, 11191351.6 Intensity)
- CD44: (cell type enhanced, 94632156.4 Intensity)
- PLA2G4B: (cell type enriched, 6240912.5 Intensity)
- ADGRG6: (group enriched, 9028.0 Intensity)
- LIX1: (cell type enriched, 11477846.7 Intensity)
- MICALL1: (cell type enhanced, 1970686.4 Intensity)
- PPP1R13L: (group enriched, 104813591.2 Intensity)
- SDCBP2: (cell type enriched, 2695925.4 Intensity)
- KDM5D: (group enriched, 482246.3 Intensity)
- PTMA: (cell type enhanced, 1603546.4 Intensity)
- FLG: (cell type enriched, 660243590.2 Intensity)
- FAM135A: (group enriched, 283269.7 Intensity)
- PEDS1: (cell type enhanced, 278789.9 Intensity)
- CERS3: (cell type enriched, 631973.4 Intensity)
- CPA4: (cell type enriched, 4743867.5 Intensity)
- CCHCR1: (group enriched, 408435.9 Intensity)
- PYDC1: (cell type enriched, 447057.9 Intensity)
- HLCS: (cell type enriched, 6488434.2 Intensity)
- IL1A: (cell type enriched, 21553.2 Intensity)
- ZNF784: (cell type enriched, 509505.0 Intensity)
- KRT3: (cell type enriched, 8768193.1 Intensity)
- IDS: (group enriched, 2241846.2 Intensity)
- MAB21L4: (group enriched, 3057285.6 Intensity)
- HPSE: (cell type enriched, 103959.7 Intensity)
- FABP5: (cell type enhanced, 126750034.5 Intensity)
- GLTP: (cell type enhanced, 42204094.8 Intensity)
- ATP10D: (cell type enriched, 97551.7 Intensity)
- ITPRID2: (cell type enhanced, 16203154.8 Intensity)
- KRT74: (group enriched, 2232421.2 Intensity)
- EPPK1 (epiplakin 1): (cell type enriched, 1802772298.0 Intensity)
- SPTLC3: (cell type enriched, 1637965.2 Intensity)
- JUNB: (cell type enhanced, 1383161.0 Intensity)
- KMT2D: (cell type enhanced, 2626467.2 Intensity)
- HSPA6: (group enriched, 41705207.1 Intensity)
- AGAP5: (cell type enriched, 221796547.0 Intensity)
- SDC4: (cell type enhanced, 1701382.1 Intensity)
- AADACL2: (cell type enriched, 336017.4 Intensity)
- TRIM16: (cell type enhanced, 2881884.0 Intensity)
- PTPN13: (cell type enhanced, 23946698.0 Intensity)
- RNF39: (cell type enriched, 924636.1 Intensity)
- NOP16 (NOP16 nucleolar protein): (cell type enhanced, 2294529.6 Intensity)
- TUFT1: (cell type enriched, 5782341.9 Intensity)
- KRT15: (cell type enriched, 458082386.3 Intensity)
- UBTD1: (group enriched, 300147.4 Intensity)
- CYP2W1: (cell type enriched, 460631.2 Intensity)
- IVL: (cell type enriched, 91772393.2 Intensity)
- NEU2: (cell type enriched, 6668565.7 Intensity)
- HSPBAP1: (group enriched, 543120.7 Intensity)
- SOX15: (cell type enriched, 438119.0 Intensity)
- NOTCH2: (cell type enhanced, 773990.5 Intensity)
- AJUBA (ajuba LIM protein): (cell type enriched, 3131471.7 Intensity)
- KPRP: (cell type enriched, 32053579.0 Intensity)
- ZNF385A: (group enriched, 2483221.2 Intensity)
- DSG1: (cell type enriched, 1307200081.3 Intensity)
- SHPRH: (cell type enhanced, 2455197.9 Intensity)
- FOS: (cell type enriched, 785797.2 Intensity)
- ZMIZ1: (cell type enhanced, 4986211.3 Intensity)
- LGALS3: (group enriched, 550300178.7 Intensity)
- ROBO1: (cell type enhanced, 326575.0 Intensity)
- TMEM134: (group enriched, 169855.4 Intensity)
- CLIP4: (cell type enhanced, 377315.8 Intensity)
- ACP7: (cell type enriched, 57902.6 Intensity)
- POLD2: (cell type enhanced, 1711109.0 Intensity)
- ABCA12: (cell type enriched, 2571248.9 Intensity)
- PSAPL1: (cell type enriched, 609079.6 Intensity)
- PLA2G4D: (cell type enriched, 433663.4 Intensity)
- TFAP2A: (group enriched, 11288783.1 Intensity)
- PNPLA1: (cell type enhanced, 762104.4 Intensity)
- LTB4R2: (cell type enriched, 60885.0 Intensity)
- IGSF3: (cell type enhanced, 8482484.1 Intensity)
- SERPINA12: (cell type enriched, 12802141.1 Intensity)
- REEP4: (cell type enhanced, 2584982.3 Intensity)
- ASPRV1: (cell type enriched, 13193792.4 Intensity)
- KRT9: (cell type enhanced, 30680480.0 Intensity)
- ERCC6: (cell type enhanced, 1622771.9 Intensity)
- MTA3: (cell type enhanced, 7667089.1 Intensity)
- DDA1: (group enriched, 2434607.5 Intensity)
- LYST: (group enriched, 5945356.7 Intensity)
- GJB3: (cell type enriched, 20694.7 Intensity)
- PLP2: (cell type enhanced, 90227285.3 Intensity)
- ZBTB7B: (group enriched, 932688.5 Intensity)
- DUOX1: (group enriched, 28075435.5 Intensity)
- TACSTD2: (group enriched, 130337143.7 Intensity)
- MCTP1: (group enriched, 4106782.0 Intensity)
- ALOX12B: (cell type enriched, 15835403.8 Intensity)
- ITGB4: (group enriched, 29609455.2 Intensity)
- S100A16: (cell type enriched, 35594102.1 Intensity)
- DNTTIP1: (group enriched, 473943.5 Intensity)
- SACK1A: (cell type enriched, 10766.7 Intensity)
- RABEPK (Rab9 effector protein with kelch motifs): (cell type enhanced, 336626.7 Intensity)
- ZDHHC5: (cell type enhanced, 1492037.3 Intensity)
- KIFC3: (cell type enhanced, 584907.6 Intensity)
- KRTDAP: (cell type enriched, 30408234.2 Intensity)
- EPHX3: (cell type enriched, 309119.7 Intensity)
- POF1B: (cell type enriched, 214069111.2 Intensity)
- PIK3C2B: (cell type enhanced, 1183052.1 Intensity)
- SPINT1: (cell type enhanced, 6567843.3 Intensity)
- DLX3 (distal-less homeobox 3): (cell type enriched, 347323.0 Intensity)
- USP37: (cell type enriched, 3753797.6 Intensity)
- DTX2: (group enriched, 830834.5 Intensity)
- CRYBG2: (cell type enriched, 2684583.4 Intensity)
- IL36RN (interleukin 36 receptor antagonist): (cell type enriched, 1658855.9 Intensity)
- PEX3 (peroxisomal biogenesis factor 3): (cell type enhanced, 10403981.6 Intensity)
- FGFR3: (group enriched, 330507.8 Intensity)
- CTNNBIP1: (cell type enriched, 7878918.9 Intensity)
- ZFPL1: (cell type enhanced, 1732138.2 Intensity)
- VANGL2: (group enriched, 446099.1 Intensity)
- ANO9: (group enriched, 1546663.2 Intensity)
- COL7A1: (group enriched, 149181731.2 Intensity)
- PGAP6: (group enriched, 34450.7 Intensity)
- GATA3: (group enriched, 916988.8 Intensity)
- KRT2: (cell type enriched, 9116093162.8 Intensity)
- SYTL1: (cell type enhanced, 16540329.8 Intensity)
- UPF3B: (cell type enhanced, 1542119.3 Intensity)
- DMKN: (cell type enriched, 87378794.0 Intensity)
- LACC1: (cell type enhanced, 629117.5 Intensity)
- BCL11A: (group enriched, 4512663.9 Intensity)
- SRFBP1: (cell type enhanced, 1060240.1 Intensity)
- KRT10: (cell type enriched, 60292628486.9 Intensity)
- SOX18: (cell type enriched, 2261681.6 Intensity)
- CARD14: (cell type enriched, 475845.0 Intensity)
- GPNMB: (cell type enriched, 47603019.8 Intensity)
- ICOSLG: (group enriched, 1216602.9 Intensity)
- ERBB3: (cell type enhanced, 935772.6 Intensity)
- FLG2: (cell type enriched, 282966490.0 Intensity)
- CDH1 (cadherin 1): (cell type enhanced, 71386361.9 Intensity)
- RNASE7: (cell type enriched, 8911106.4 Intensity)
- KCNH3: (cell type enriched, 334212.3 Intensity)
- ZCCHC8: (cell type enhanced, 5444802.8 Intensity)
- SACK1G (scaffolding CK1 anchoring protein G): (cell type enriched, 2984641.0 Intensity)
- PLEKHN1: (cell type enriched, 1083333.6 Intensity)
- PKP3: (cell type enriched, 418841084.8 Intensity)
- N4BP3: (group enriched, 9926766.0 Intensity)
- SERPINB8: (cell type enhanced, 6183753.5 Intensity)
- BNIPL: (cell type enriched, 7770810.7 Intensity)
- PTGES: (cell type enhanced, 7080382.4 Intensity)
- CRABP2: (group enriched, 8349604.9 Intensity)
- STAP2: (group enriched, 4829773.8 Intensity)
- INAVA: (cell type enriched, 785450.8 Intensity)
- CD83: (cell type enriched, 10548986.2 Intensity)
- DSG3: (cell type enriched, 30071471.6 Intensity)
- TPRG1: (cell type enriched, 1103162.2 Intensity)
- ELOVL7: (cell type enhanced, 2086319.8 Intensity)
- TREX2: (cell type enriched, 12456616.5 Intensity)
- NECTIN1 (nectin cell adhesion molecule 1): (group enriched, 6120208.0 Intensity)
- SUMO2: (cell type enhanced, 721623.3 Intensity)
- FGFBP1: (cell type enriched, 3468428.0 Intensity)
- KRT6A: (cell type enriched, 29626730.4 Intensity)
- TRPM4 (transient receptor potential cation channel subfamily M member 4): (group enriched, 4464406.6 Intensity)
- DAAM1: (cell type enhanced, 5878847.0 Intensity)
- SNX21: (cell type enhanced, 1988318.3 Intensity)
- KIAA1143 (KIAA1143): (cell type enhanced, 507521.3 Intensity)
- KEAP1: (cell type enhanced, 7283334.4 Intensity)
- CCDC120: (cell type enhanced, 24707.0 Intensity)
- TXNDC9: (cell type enhanced, 438141.6 Intensity)
- SLC61A1: (group enriched, 352704.4 Intensity)
- PLCH2: (group enriched, 4147501.9 Intensity)
- MYO10: (group enriched, 677276.2 Intensity)
- KRT16: (group enriched, 62996676.1 Intensity)
- TMTC3: (cell type enhanced, 5891001.0 Intensity)
- RHBDF2: (cell type enhanced, 2055882.3 Intensity)
- UBE2G2: (cell type enriched, 27070246.2 Intensity)
- TGM3: (cell type enriched, 105944011.8 Intensity)
- SDC1: (group enriched, 5557701.4 Intensity)
- GSTCD: (cell type enhanced, 364048.2 Intensity)
- TSPEAR: (group enriched, 608110.2 Intensity)
- SLC39A2: (cell type enriched, 555074.2 Intensity)
- DUOXA1: (group enriched, 189510.4 Intensity)
- APOBR: (cell type enhanced, 3721839.9 Intensity)
- CLCA2: (cell type enriched, 9801661.4 Intensity)
- DAPL1: (cell type enriched, 13757604.0 Intensity)
- STK35: (cell type enhanced, 211422.6 Intensity)
- GSDMC (gasdermin C): (cell type enriched, 14433727.8 Intensity)
- SPTBN2: (cell type enhanced, 688709073.1 Intensity)
- ZNF622: (cell type enhanced, 1790136.2 Intensity)
- SFN: (cell type enriched, 1451440191.2 Intensity)
- KRT17: (group enriched, 95683275.2 Intensity)
- KRT25: (cell type enriched, 20482656.9 Intensity)
- KDM3A: (group enriched, 152868.9 Intensity)
- AVIL: (cell type enhanced, 1021799.8 Intensity)
- TAPBP: (group enriched, 9033498.0 Intensity)
- PRR4: (cell type enhanced, 1078066.8 Intensity)
- TAF8: (group enriched, 928492.8 Intensity)
- PRR30: (cell type enriched, 91938.5 Intensity)
- TUT4 (terminal uridylyl transferase 4): (cell type enhanced, 869004.7 Intensity)
- ADGRF4: (cell type enriched, 30409.1 Intensity)
- SLURP2: (cell type enriched, 622199.1 Intensity)
- ELOVL1: (cell type enhanced, 634016.7 Intensity)
- CES4A: (group enriched, 431563.2 Intensity)
- FBXL8: (cell type enhanced, 7879913.7 Intensity)
- TMEM40: (cell type enriched, 752844.6 Intensity)
- UEVLD: (cell type enhanced, 6384624.4 Intensity)
- ABCC3: (group enriched, 1239271.7 Intensity)
- DUSP22: (cell type enhanced, 549720.2 Intensity)
- GRN: (group enriched, 998496.8 Intensity)
- RAB25: (cell type enhanced, 80717721.4 Intensity)
- AHNAK: (cell type enhanced, 3377121685.0 Intensity)
- CDHR1: (cell type enriched, 1066201.9 Intensity)
- PKP1: (cell type enriched, 1538001633.0 Intensity)
- PTPRZ1: (cell type enhanced, 25811467.0 Intensity)
- LGALS7B: (cell type enriched, 8925921040.2 Intensity)
- DHRS3 (dehydrogenase/reductase 3): (cell type enhanced, 5539417.9 Intensity)
- RAB9B: (cell type enhanced, 540705.3 Intensity)
- MSTO1: (cell type enriched, 7689059.6 Intensity)
- RELL1: (cell type enriched, 697967.8 Intensity)
- CLEC2B (C-type lectin domain family 2 member B): (group enriched, 121517.5 Intensity)
- IDUA: (cell type enhanced, 12060857.7 Intensity)
- AHNAK2: (cell type enriched, 449936998.0 Intensity)
- CSNK1A1 (casein kinase 1 alpha 1): (cell type enhanced, 60317133.6 Intensity)
- USP54: (group enriched, 343165.9 Intensity)
- ECM1: (cell type enhanced, 17111217.2 Intensity)
- ENSA: (cell type enhanced, 10878503.9 Intensity)
- BBS2: (group enriched, 3395404.6 Intensity)
- HLA-DQB2: (cell type enriched, 580355.6 Intensity)
- IL36G: (cell type enriched, 371881.9 Intensity)
- DSP: (cell type enriched, 15273280671.6 Intensity)
- SLC12A1: (group enriched, 245656882.4 Intensity)
- FAM89A: (cell type enhanced, 54423.9 Intensity)
- TRAF3IP2: (cell type enhanced, 934329.7 Intensity)
- BICDL2: (cell type enriched, 4033067.3 Intensity)
- FRRS1: (cell type enriched, 1688883.2 Intensity)
- KLC3: (cell type enriched, 24647108.4 Intensity)
- TRAPPC13: (cell type enhanced, 9429052.2 Intensity)
- KLHDC2: (cell type enhanced, 474129.3 Intensity)
- RSRC2 (arginine and serine rich coiled-coil 2): (cell type enhanced, 6703779.7 Intensity)
- EPS8L1: (group enriched, 8113684.7 Intensity)
- E2F4: (cell type enriched, 8649493.3 Intensity)
- RAB7B: (group enriched, 489209.7 Intensity)
- KPLCE: (cell type enriched, 21037551.7 Intensity)
- DEGS1: (group enriched, 407375.9 Intensity)
- CALML3: (group enriched, 69494830.5 Intensity)
- NFKBIZ: (cell type enriched, 2103441.2 Intensity)
- CRNN (cornulin): (cell type enriched, 168259.4 Intensity)
- C6orf132: (cell type enriched, 17220469.9 Intensity)
- SCEL: (cell type enriched, 161087245.3 Intensity)
- EPHA2: (cell type enhanced, 95.3 Intensity)
- KLK14: (cell type enriched, 324643.1 Intensity)
- C1orf116: (group enriched, 15615670.1 Intensity)
- LY6G6C: (cell type enriched, 742720.9 Intensity)
- PTPN3: (cell type enhanced, 1711366.8 Intensity)
- EYA3 (EYA transcriptional coactivator and phosphatase 3): (group enriched, 1499115.3 Intensity)
- LRRC8E: (group enriched, 387670.3 Intensity)
- FAM81A: (cell type enriched, 17041996.4 Intensity)
- FAT2: (cell type enhanced, 6012186.6 Intensity)
- PLA2G4F: (group enriched, 44798742.7 Intensity)
- AAGAB: (cell type enhanced, 2897120.3 Intensity)
- TRIM29: (cell type enriched, 1019867745.4 Intensity)
- MAPKBP1: (cell type enhanced, 771329.1 Intensity)
- NIBAN2: (cell type enhanced, 95853425.7 Intensity)
- PPP1R14B: (cell type enhanced, 3666279.0 Intensity)
- SERPINB5: (cell type enriched, 421774742.6 Intensity)
- ALOX12: (cell type enriched, 830905.9 Intensity)
- LGALS7: (cell type enriched, 8925921040.2 Intensity)
- TMEM45A: (cell type enriched, 189025.8 Intensity)
- PYCARD: (cell type enhanced, 79561901.2 Intensity)
- S100A2: (group enriched, 6192600.9 Intensity)
- NAB1: (cell type enhanced, 352199.6 Intensity)
- ESPN: (group enriched, 3244720.7 Intensity)
- EXOSC3: (cell type enhanced, 2469342.6 Intensity)
- TINCR: (cell type enriched, 491289.3 Intensity)
- KLF5: (cell type enriched, 756943.0 Intensity)
- CCDC121: (cell type enriched, 90751.3 Intensity)
- C2CD4D: (group enriched, 614622.9 Intensity)
- RNF167: (group enriched, 153625.7 Intensity)
- OGFOD3: (cell type enriched, 12728803.8 Intensity)
- KAT5: (cell type enriched, 1658112.4 Intensity)
- ZNF560: (cell type enriched, 511850.7 Intensity)
- RNPEPL1: (group enriched, 504801.7 Intensity)
- FOSL2: (cell type enhanced, 305158.7 Intensity)
- PPP1R14C: (cell type enhanced, 7165182.0 Intensity)
- TRIP13: (group enriched, 3217691.2 Intensity)
- KLK10: (cell type enriched, 4910587.7 Intensity)
- STARD5: (group enriched, 2335811.3 Intensity)
- SBSN: (cell type enriched, 309442530.3 Intensity)
- KRT6B: (cell type enriched, 10058846.8 Intensity)
- DPH6: (cell type enhanced, 1690060.0 Intensity)
- HPS4: (cell type enhanced, 199233.9 Intensity)
- UNC45A: (cell type enhanced, 99976279.1 Intensity)
- KRT31: (cell type enriched, 5163496.0 Intensity)
- ZNF408: (group enriched, 16351.0 Intensity)
- NHSL3: (cell type enhanced, 6973736.2 Intensity)
- ALDH3A1: (cell type enriched, 82254106.0 Intensity)
- CTSV: (cell type enriched, 3182824.0 Intensity)
- TAF10: (cell type enhanced, 3335322.0 Intensity)
- PTPN21: (group enriched, 1082876.8 Intensity)
- RAB27B: (cell type enhanced, 9436010.9 Intensity)
- NCCRP1: (group enriched, 26051667.3 Intensity)
- GPLD1: (cell type enhanced, 3244101.6 Intensity)
- ALS2CL: (cell type enhanced, 2838183.2 Intensity)
- FRMD6: (group enriched, 1045782.0 Intensity)
- CHP2: (cell type enriched, 430262.3 Intensity)
- GBP6 (guanylate binding protein family member 6): (cell type enriched, 2225690.4 Intensity)
- BLMH: (cell type enhanced, 50817472.6 Intensity)
- ANKRD22: (group enriched, 4970872.2 Intensity)
- CIDEA: (cell type enriched, 210375.2 Intensity)
- TVP23A: (cell type enriched, 71013.4 Intensity)
- DSC3 (desmocollin 3): (group enriched, 562953985.4 Intensity)
- ADAM15: (cell type enhanced, 486392.5 Intensity)
- EFS: (group enriched, 881027.2 Intensity)
- YAE1: (group enriched, 105574.4 Intensity)
- BICD2: (cell type enhanced, 13821335.1 Intensity)
- UTP11: (cell type enhanced, 3005146.3 Intensity)
- CD207 (CD207 molecule): (cell type enriched, 34517868.1 Intensity)
- THEM5: (cell type enriched, 8875164.9 Intensity)
- PALMD (palmdelphin): (cell type enhanced, 31295133.4 Intensity)
- TRAV12-3: (cell type enriched, 898617.2 Intensity)
- PROM2: (cell type enhanced, 15909871.8 Intensity)
- KRT80: (group enriched, 113527819.5 Intensity)
- COA7: (cell type enhanced, 1556622.6 Intensity)
- SPINK5: (cell type enriched, 4691019.1 Intensity)
- CWH43: (cell type enhanced, 6870137.8 Intensity)
- SACK1C: (cell type enriched, 376232.2 Intensity)
- SDR9C7: (cell type enriched, 3687772.4 Intensity)
- COXFA4L2: (cell type enriched, 6177182.3 Intensity)
- PHLDA3: (cell type enhanced, 1086622.4 Intensity)
- DNAJC1: (cell type enhanced, 4889813.7 Intensity)
- PLA2G6: (group enriched, 1408274.7 Intensity)
- ESRP1: (cell type enhanced, 10667962.7 Intensity)
- PAN3: (group enriched, 758517.6 Intensity)
- MACC1: (group enriched, 585898.9 Intensity)
- MALRD1: (cell type enriched, 17248.7 Intensity)
- PFKFB3: (cell type enhanced, 30523845.3 Intensity)
- SERPINB13: (cell type enriched, 6176176.8 Intensity)
- IL1RN: (cell type enriched, 14775914.9 Intensity)
- ENDOU: (cell type enriched, 5731665.0 Intensity)
- CASP14: (cell type enriched, 235440556.4 Intensity)
- PIGL: (cell type enriched, 27925.3 Intensity)
- EEF2K: (cell type enhanced, 2072189.9 Intensity)
- PLA2G4E: (cell type enriched, 3519691.4 Intensity)
- ZNF283: (cell type enriched, 9611788.3 Intensity)
- ANKZF1: (cell type enhanced, 1766455.6 Intensity)
- CDC42BPG: (cell type enhanced, 17518424.2 Intensity)
- NOTCH1: (cell type enhanced, 508231.8 Intensity)
- ESRP2: (cell type enhanced, 10056851.2 Intensity)
- TAF4: (cell type enhanced, 1377430.8 Intensity)
- DIP2B: (cell type enhanced, 34813472.6 Intensity)
- ALOXE3: (cell type enriched, 4910626.1 Intensity)
- PTGS1: (group enriched, 24520323.7 Intensity)
- GDPD2: (cell type enriched, 8475673.3 Intensity)
- TMEM184C (transmembrane protein 184C): (cell type enhanced, 717371.0 Intensity)
- FAM110A: (cell type enriched, 14450.5 Intensity)
- KRT12: (cell type enriched, 22849848.0 Intensity)
- SERPINB2: (cell type enriched, 14875422.3 Intensity)
- LYPD3: (cell type enriched, 13028280.6 Intensity)
- KLK7: (cell type enriched, 1345780.3 Intensity)
- MAPK13: (cell type enhanced, 32659094.1 Intensity)
- BPIFC: (cell type enriched, 574423.2 Intensity)
- PERP: (cell type enriched, 326334.1 Intensity)
- SOWAHC: (group enriched, 945005.9 Intensity)
- SERPINB3: (cell type enriched, 3870934.4 Intensity)
- TGM1 (transglutaminase 1): (cell type enriched, 27346776.6 Intensity)
- CLCA4: (cell type enriched, 758759.1 Intensity)
- ZWILCH: (group enriched, 401042.6 Intensity)
- TGM5: (cell type enriched, 6413916.4 Intensity)
- ABTB3 (ankyrin repeat and BTB domain containing 3): (cell type enhanced, 1060554.5 Intensity)
- CIB2: (cell type enriched, 5755582.4 Intensity)
- CYB5R2: (cell type enhanced, 7085052.2 Intensity)
- SAAL1: (cell type enhanced, 1476631.3 Intensity)
- TMA16: (cell type enhanced, 5252006.2 Intensity)
- WWOX: (cell type enhanced, 4381064.6 Intensity)
- ARHGEF4: (group enriched, 2014220.3 Intensity)
- TRAF7: (group enriched, 3615718.0 Intensity)
- TESK2: (cell type enriched, 472943.6 Intensity)
- DDB2: (cell type enhanced, 6816714.2 Intensity)
- MAFF: (cell type enriched, 8641.2 Intensity)
- PLIN5: (group enriched, 40506678.0 Intensity)
- SLAIN2: (cell type enhanced, 5287786.4 Intensity)
- CBR3: (group enriched, 94650939.0 Intensity)
- PADI1 (peptidyl arginine deiminase 1): (cell type enriched, 1044333.9 Intensity)
- HAL: (group enriched, 49296544.1 Intensity)
- KLK11: (cell type enriched, 77910.3 Intensity)
- FBXO27: (cell type enhanced, 27906.7 Intensity)
- SULT2B1: (cell type enriched, 19310167.6 Intensity)
- KRT78: (cell type enriched, 114842613.1 Intensity)
- NIPAL4: (cell type enriched, 188370.0 Intensity)
- TLCD3A: (cell type enriched, 154028.0 Intensity)
- KRT36 (keratin 36): (group enriched, 4164641.2 Intensity)
- CYP4F22: (cell type enriched, 6420370.7 Intensity)
- CAPNS2: (cell type enriched, 41744239.2 Intensity)
- ANKRD35 (ankyrin repeat domain 35): (cell type enriched, 23055848.0 Intensity)
- JPT2: (cell type enhanced, 7905473.9 Intensity)
- KRT1: (cell type enriched, 30485295995.0 Intensity)
- SERPINB12: (cell type enriched, 67287129.5 Intensity)
- KRT76: (cell type enriched, 618622.9 Intensity)
- SDR16C5: (group enriched, 23769067.3 Intensity)
- GBP2 (guanylate binding protein 2): (cell type enhanced, 9089721.1 Intensity)
- TFAP2C: (group enriched, 194054.5 Intensity)
- TP63: (group enriched, 12634353.6 Intensity)
- USP13: (cell type enriched, 33122159.9 Intensity)
- CST6: (group enriched, 3932742.2 Intensity)
- ORAI1: (group enriched, 2389503.6 Intensity)
- ELP5: (cell type enhanced, 855834.7 Intensity)
- GPATCH8: (cell type enhanced, 7254940.7 Intensity)
- NECTIN4: (cell type enriched, 18960977.8 Intensity)
- CRP: (group enriched, 545230.4 Intensity)
- PHLDB3: (cell type enriched, 2524254.8 Intensity)
- LIPN: (cell type enriched, 901072.9 Intensity)
- CLIC3: (group enriched, 7930505.7 Intensity)
- PGAP2 (post-GPI attachment to proteins 2): (cell type enriched, 347211.4 Intensity)
- AMOTL1: (cell type enriched, 22991.8 Intensity)
- HELZ2: (cell type enriched, 1648386.1 Intensity)
- GNG12: (cell type enhanced, 7038957.4 Intensity)
- DDX59: (cell type enhanced, 512381.5 Intensity)
- PIBF1 (progesterone immunomodulatory binding factor 1): (cell type enhanced, 7375709.8 Intensity)
- NOTCH3: (cell type enhanced, 2454114.5 Intensity)
- CEBPA: (cell type enriched, 1136135.1 Intensity)
- GAN: (cell type enriched, 36634841.3 Intensity)
- KCTD5: (cell type enriched, 3116957.9 Intensity)
- STIM2: (cell type enhanced, 7871451.0 Intensity)
- IL37: (cell type enriched, 5423964.2 Intensity)
- IL18: (cell type enhanced, 6230368.3 Intensity)
- CNOT12: (cell type enhanced, 169740756.9 Intensity)
- ZNF26: (cell type enriched, 480583.2 Intensity)
- NR4A2: (cell type enhanced, 35129.5 Intensity)
- CTTNBP2NL: (cell type enhanced, 6634241.4 Intensity)
- DTX4: (group enriched, 668279.7 Intensity)
- COL1A1 (collagen type I alpha 1 chain): (cell type enhanced, 4068264254.3 Intensity)
- DSC1: (cell type enriched, 461430478.1 Intensity)
- DUSP14: (cell type enriched, 2192703.6 Intensity)
- ARHGEF19: (cell type enriched, 105349.4 Intensity)
- RXRA: (cell type enhanced, 2956404.3 Intensity)
- CAMSAP3: (group enriched, 35293346.4 Intensity)
- DYNLL1: (cell type enhanced, 13913596.4 Intensity)
- GRHL2: (cell type enhanced, 23999700.4 Intensity)
- CLDN1: (cell type enriched, 5130762.3 Intensity)
- NLRP1: (group enriched, 329679.5 Intensity)
- IRF6: (cell type enhanced, 6582527.2 Intensity)
- LY6D: (cell type enriched, 4358921.3 Intensity)
- TEAD3: (cell type enhanced, 382642.5 Intensity)
- GM2A (ganglioside GM2 activator): (cell type enhanced, 13365602.7 Intensity)
- RPS6KB2: (group enriched, 593104.6 Intensity)
- IDE (insulin degrading enzyme): (cell type enhanced, 321707000.4 Intensity)
- PLB1: (cell type enriched, 520484.1 Intensity)
- EVPL: (cell type enriched, 255520468.7 Intensity)
- NFKBIB: (cell type enhanced, 1477374.0 Intensity)
- GPC1: (cell type enhanced, 17165138.6 Intensity)
- SFT2D2: (cell type enhanced, 370679.9 Intensity)
- PTMS: (group enriched, 6336483.6 Intensity)
- KLK5: (cell type enriched, 4991729.7 Intensity)
- KRT14 (keratin 14): (cell type enriched, 17976047976.9 Intensity)
- WHR1: (cell type enhanced, 556690.4 Intensity)
- SACK1H: (cell type enriched, 59315334.6 Intensity)
- RDH12: (group enriched, 29573030.4 Intensity)
- LAD1: (cell type enhanced, 102892710.5 Intensity)
- A2ML1: (cell type enriched, 80805538.0 Intensity)
- AGBL2: (cell type enriched, 16408236.7 Intensity)
- CSTA (cystatin A): (cell type enriched, 193579142.9 Intensity)
- ATXN2: (cell type enhanced, 3599186.1 Intensity)
- CBLC: (cell type enriched, 26170.9 Intensity)
- SMG6: (cell type enhanced, 878199.1 Intensity)
- SACK1F (scaffolding CK1 anchoring protein F): (group enriched, 1390387.9 Intensity)
- MMP21 (matrix metallopeptidase 21): (cell type enriched, 561116.8 Intensity)
- RANBP10: (cell type enhanced, 8617117.5 Intensity)
- AP4E1: (cell type enhanced, 343586.8 Intensity)
- GNA15: (group enriched, 2046847.6 Intensity)
- EPHB1: (group enriched, 12126.4 Intensity)
- RAPGEFL1 (Rap guanine nucleotide exchange factor like 1): (group enriched, 1264811.6 Intensity)
- ZNF185 (zinc finger protein 185 with LIM domain): (group enriched, 147167994.8 Intensity)
- COL17A1: (cell type enriched, 45969283.9 Intensity)
- HPGDS: (cell type enhanced, 201722.8 Intensity)
- VSIG10L (V-set and immunoglobulin domain containing 10 like): (cell type enriched, 1579017.9 Intensity)
- NEIL1: (group enriched, 806082.8 Intensity)
- IP6K1: (cell type enhanced, 3359095.2 Intensity)
- NARF: (group enriched, 68631.3 Intensity)
- EML6: (group enriched, 14526422.2 Intensity)
- GRHL1: (cell type enhanced, 281323.9 Intensity)
- CD1A: (cell type enriched, 6988830.6 Intensity)
- CALML5: (cell type enriched, 580540512.5 Intensity)
